functional colonic disease
Homo sapiens, Alliance of Genome Resources disease annotations

Chronic or recurrent colonic disorders without an identifiable structural or biochemical explanation. The widely recognized IRRITABLE BOWEL SYNDROME falls into this category.

Identifier: DOID:3877
Synonyms: functional colonic diseases
Parent terms: is a colonic disease
Child terms with annotated genes: irritable bowel syndrome (20)
Evidence codes: IEA electronic annotation

Associated genes (3):
- CRHR1 (corticotropin releasing hormone receptor 1): marker via orthology, IEA based on Crhr1 (Rno)
- CRHR2 (corticotropin releasing hormone receptor 2): marker via orthology, IEA based on Crhr2 (Rno)
- LINC02210-CRHR1 (LINC02210-CRHR1 readthrough): marker via orthology, IEA based on Crhr1 (Rno)

Further genes annotated to more specific terms (17):
- RPSA (ribosomal protein SA)
- MIR21 (microRNA 21)
- CLDN1 (claudin 1)
- EPHB2 (EPH receptor B2)
- GDNF (glial cell derived neurotrophic factor)
- NOS3 (nitric oxide synthase 3)
- RNF43 (ring finger protein 43)
- EFNB2 (ephrin B2)
- MLXIPL (MLX interacting protein like)
- HTR3A (5-hydroxytryptamine receptor 3A)
- IL33 (interleukin 33)
- BDNF (brain derived neurotrophic factor)
- RPSA2 (ribosomal protein SA 2)
- IKBKG (inhibitor of nuclear factor kappa B kinase regulatory subunit gamma)
- HTR7 (5-hydroxytryptamine receptor 7)
- PDIA3 (protein disulfide isomerase family A member 3)
- FOS (Fos proto-oncogene, AP-1 transcription factor subunit)
